Organism: Sus scrofa
Source: Gene Ontology annotations
Aspect: biological process
Evidence codes: IEA electronic annotation

Genes annotated directly (3):
- MMP2 (matrix metallopeptidase 2): involved in, IEA
- TGFBR1 (transforming growth factor beta receptor 1): involved in, IEA
- SMAD2 (SMAD family member 2): involved in, IEA

GO term: trophoblast cell migration
Trophoblast cell migration that is accomplished by extension and retraction of a pseudopodium. Trophoblast cells line the outside of the blastocyst.
Identifier: GO:0061450
Parent terms: is a ameboidal-type cell migration; part of embryo implantation
